Set: retroesophageal right subclavian artery
Species: Mus musculus (genes given as human orthologs)
Database: Harmonizome dataset MPO Gene-Phenotype Associations
Description: the subclavian artery aberrantly originates from the aortic arch distal to the origin of the left subclavian artery, i.e., it is the last branch of the aortic arch (Mammalian Phenotype Ontology, MP_0004160)
Link: http://www.informatics.jax.org/searches/Phat.cgi?id=MP:0004160
Set type: phenotype
Association: gene-phenotype associations from phenotyping studies of knockout mice
Measurement: association by various assays depending on phenotype

Genes (11):
- EYA1 (EYA transcriptional coactivator and phosphatase 1)
- TBX1 (T-box transcription factor 1)
- CHRD (chordin)
- TFAP2A (transcription factor AP-2 alpha)
- HOXA1 (homeobox A1)
- KAT6A (lysine acetyltransferase 6A)
- GBX2 (gastrulation brain homeobox 2)
- FBLN1 (fibulin 1)
- VEGFA (vascular endothelial growth factor A)
- PAX3 (paired box 3)
- SEC24B (SEC24 homolog B, COPII component)
